Golgi to endosome transport
Arabidopsis thaliana, Gene Ontology annotations

The directed movement of substances from the Golgi to early sorting endosomes. Clathrin vesicles transport substances from the trans-Golgi to endosomes.

Identifier: GO:0006895
Synonyms: Golgi to endosome vesicle-mediated transport; TGN to endosome transport; trans-Golgi to endosome transport
Parent terms: is a post-Golgi vesicle-mediated transport; is a cytosolic transport
Aspect: biological process
Evidence codes: IDA direct assay

Genes annotated directly (1):
- AT5G65950 (trafficking protein particle complex subunit-like protein): acts upstream of or within, IDA PMID:31175171
